rRNA methyltransferase activity
Dictyostelium discoideum, Gene Ontology annotations

Catalysis of the transfer of a methyl group from S-adenosyl-L-methionine to a nucleoside residue in an rRNA molecule. The methyl group can be transfered to the nucleobase or to the ribose group of the nucleoside.

Identifier: GO:0008649
Parent terms: is a RNA methyltransferase activity; is a S-adenosylmethionine-dependent methyltransferase activity; is a catalytic activity, acting on a rRNA
Child terms with annotated genes: rRNA (adenine) methyltransferase activity (3); rRNA (cytosine) methyltransferase activity (8); rRNA (guanine) methyltransferase activity (5); rRNA (uridine) methyltransferase activity (5); rRNA (pseudouridine) methyltransferase activity (1)
Aspect: molecular function
Evidence codes: IBA biological aspect of ancestor; IEA electronic annotation; IMP mutant phenotype; ISS sequence or structural similarity

Genes annotated directly (5):
- DDB_G0279755 (OB fold-containing protein, nucleic acid binding): enables, IBA
- fsjB (rRNA methyltransferase): enables, ISS
- fsjC (rRNA methyltransferase): enables, IEA; ISS
- fbl (rRNA 2'-O-methyltransferase): enables, IBA
- DDB_G0286199 (hypothetical protein): enables, IMP PMID:23923009

Further genes annotated to more specific terms (17):
emg1 DDB_G0291740 nol1 DDB_G0267872 DDB_G0273417 DDB_G0269722 DDB_G0284343 DDB_G0277479 DDB_G0292960 DDB_G0290553 DDB_G0269676 DDB_G0295715 DDB_G0275919 dimt1l DDB_G0273547 DDB_G0282549 DDB_G0283949
